# negative regulation of cytotoxic T cell degranulation (GO:0043318)

Organism: Homo sapiens
Source: miEAA, GO Annotations indirect mature

microRNAs (17):
- hsa-miR-22-5p
- hsa-miR-6839-5p
- hsa-miR-4308
- hsa-miR-5685
- hsa-miR-3692-3p
- hsa-miR-140-3p
- hsa-miR-4445-5p
- hsa-miR-6875-3p
- hsa-miR-4690-3p
- hsa-miR-4273
- hsa-miR-6739-3p
- hsa-miR-18a-5p
- hsa-miR-378j
- hsa-miR-6779-3p
- hsa-miR-2116-5p
- hsa-miR-4677-5p
- hsa-miR-7156-5p
